GO term: retinol metabolic process
Species: Macaca mulatta
Database: Gene Ontology annotations
Description: The chemical reactions and pathways involving retinol, one of the three compounds that makes up vitamin A.
Identifier: GO:0042572
Synonyms: retinol metabolism; vitamin A1 alcohol metabolic process; vitamin A1 alcohol metabolism; vitamin A1 metabolic process; vitamin A1 metabolism
Parent terms: is a retinoid metabolic process; is a primary alcohol metabolic process; is a hormone metabolic process; is a olefinic compound metabolic process
Aspect: biological process
Evidence codes: IBA biological aspect of ancestor; IEA electronic annotation; ISS sequence or structural similarity

Genes annotated directly (6):
- CYP1A1 (cytochrome P450 family 1 subfamily A member 1): involved in, IEA; ISS
- LRAT (lecithin retinol acyltransferase): involved in, IBA; IEA
- RDH11 (retinol dehydrogenase 11): involved in, IEA; IBA
- RDH12 (retinol dehydrogenase 12): involved in, IBA; IEA
- RETSAT (retinol saturase): involved in, IEA; IBA
- SDR16C5 (short chain dehydrogenase/reductase family 16C member 5): involved in, IBA; IEA

Genes annotated directly: involved in, IEA (24):
ADH4 AWAT2 CEL CES2 CYP1A2 CYP1B1 CYP1D1 DGAT1 DGAT2 DHRS3 DHRS7 LIPE LOC106996453 LOC699486 LOC713150 PLB1 PNLIP PNPLA2 PNPLA4 RBP4 RDH10 RDH13 RDH14 RPE65

Genes annotated directly: involved in, IBA (10):
ADH1A2, ADH1B, ADH6, HSD17B6, LOC100424103, LOC713738, LOC722798, RDH16, RDH8, SDR9C7
